Organism: Homo sapiens
Source: Harmonizome dataset HMDB Metabolites of Enzymes
Set type: metabolite
Association: protein-metabolite associations by manual literature curation
Measurement: association by literature curation

Genes (5):
CA1, CA4, CYP3A4, CA2, CYP2C9

Set: Dorzolamide
5,6-Dihydro-4H-thieno[2,3-b]thiopyran-2-sulfonamide 7,7-dioxide in which hydrogens at the 4 and 6 positions are substituted by ethylamino and methyl groups, respectively (4S, trans-configuration). A carbonic anhydrase inhibitor, it is used as the hydrochloride in ophthalmic solutions to lower increased intraocular pressure in the treatment of open-angle glaucoma and ocular hypertension. (Chemical Entities of Biological Interest Ontology, CHEBI_4702)
Link: http://www.hmdb.ca/metabolites/HMDB15007
